# POU3F1 (POU class 3 homeobox 1)

Organism: Homo sapiens
Source: ChEA3 tissue library, adipose
Content: genes co-expressed with the factor in samples of this tissue

Co-expressed genes (300):
ZSCAN1, PLCH1, AMH, KCNK12, MEF2B, LINC03040, KLRG2, PPIF, LHX8, NKAIN4, PEBP4, PIANP, DLX1, MID1IP1, SREBF2, ENTPD2, SLC4A2, PCDHA2, CTXN1, IDH2, KLF5, DAG1, MAB21L2, COL4A5, CADM4,
CLPTM1, PCDHB2, APLP1, GEMIN8P4, CASKIN1, S100A5, DLX2, AP000344.4, ARHGAP23, RBM46, PCDHA12, MSX2, EFNA2, TP53INP2, NXPH4, PLXNB2, SLC2A12, FZD2, NLRP2, WLS, SLC4A11, TGFB2, PRSS35, C19orf81, PRR18,
GPR62, CNTN5, COL27A1, NEUROG3, PCDHGB6, LCNL1, MAGED2, MAMSTR, JPH3, PLEKHH1, FRMD7, SULT1E1, PIGQP1, PCDHGB1, LLGL1, MAGED1, PIK3R2, IGFBP2, PRRT4, FADS2, UCP1, DYRK1B, FAM171A2, ELAVL2, CDKN2A,
EXTL3, FRZB, NR2F2, OGDHL, BMP1, QPRT, CCDC190, SLC2A5, PI15, MMP11, ERG28, ACTG2, TTYH3, OBSCN-AS1, TRAF4, GAL3ST3, GPR37, TRIM67, IGF2BP1, SLC22A17, CFAP119, MOGAT2, CDHR1, EMC10, APOE,
CENPVL3, TUBB2B, GPC1, CALY, PACSIN3, P3H2, CMBL, EDN2, NSMF, TRIM62, G6PD, SLC16A13, WFIKKN2, MACROH2A2, FLRT3, ATP6AP1, ARMC12, CD82, UBTD1, RP11-359E7.3, PURG, RTL8B, CCND3, TMEM198, COL11A1,
XXBAC-BPG248L24.12, ARHGAP39, PAQR9, ICAM5, FBXL16, ACTN1, FABP3, SIX1, PSD2, ABCB8, NDST4, OCA2, AL034550.1, RGS9BP, MAGED4, MAGED4B, EDNRA, B4GALNT4, DHCR24, DKK3, ITM2C, OBSL1, CHPF, SLC20A2, AMN,
GS1-393G12.13, NID2, SLC33A2, APEX2, CACNA1H, RP11-434D2.9, CYP21A1P, ACHE, CASQ2, RP11-1166P10.1, NCDN, MMP23A, MTSS2, C4B, SQLE, ADGRB2, IGSF9B, FHL2, CLCN1, FABP7, COL9A3, RP1-34B20.4, FDPS, SPINDOC, SULT4A1,
CLCN4, ECEL1P2, MEX3A, DHCR7, PSD, HMGA1P3, CHRM4, PSKH1, IVD, RHBDL1, CATSPERQ, SPATA45, NIPAL4, SAMD10, TMEM63B, SLC1A5, RP13-608F4.5, TM9SF1, SLC16A11, GLIS1, B4GAT1, CH507-236L23.2, CH507-338C24.2, GUCA1A, DYNC2I2,
SREBF1, PNPLA3, ALDH1L1, SIGMAR1, PFN2, LRIT2, PITPNM1, IGF2, HPCA, EVI5L, RAVER1, SLC38A12, NOXO1, EPHA7, RP11-501C14.7, ADAMTS13, SOX12, AC018755.16, FNDC10, IGFBPL1, AC234582.1, PRUNE2, SERINC2, PHF23, AJUBA,
ABCG1, ENDOD1, GABRR2, SC5D, CRACD, SEPTIN5, SHISA4, ZNF512B, ATG9B, AMIGO3, UBALD1, PLS1, GPR87, SMO, BHLHA9, ZFTA, F2RL2, TRIM9, GSDMC, RARRES2P1, NAT14, NPW, RP13-395E19.2, AACS, COL1A1,
ERBB2, CAV3, PTGDS, SZRD1, MPRIPP1, ACTA2, MISP, GRIN3B, MAB21L1, DLK2, TUBG1, RP11-712B9.5, SNRPN, PAPLN, CYSRT1, COL21A1, AC009133.22, C17orf100, ZNF579, GNAS, MATN3, GPR137, KLHL38, DVL2, SYT8,
B3GALT2, SPSB2, BCAR1, ENTREP3, CLDN15, GOLGA8VP, TMPRSS5, RABIF, SPEG, CXXC5, PKIB, ELK1, MGAT4B, PLA2G12AP1, CTC-428G20.1, ROGDI, MMP23B, FIBIN, FASN, FDFT1, FOXC2, RP11-554D14.2, FOXO6, DKK2, RARB
